Spastic ataxia-dysarthria due to glutaminase deficiency
Homo sapiens, Orphanet rare diseases and associated genes

A rare genetic neurometabolic disease characterized by childhood onset of global developmental delay, progressive spastic ataxia leading to loss of independent ambulation, and elevated plasma levels of glutamine. Optic atrophy, tremor, and dysarthria have also been reported. Brain imaging may show cerebellar atrophy.

Identifier: ORPHA:557056
Parent terms: is a Disorder of glutamine metabolism; is a Neurometabolic disease; is a Autosomal recessive spastic ataxia

Associated genes (1):
- GLS (glutaminase): disease-causing germline mutation(s) (loss of function), PMID:30575854 PMID:30970188 PMID:30987386
